Organism: Sus scrofa
Source: Gene Ontology annotations
Aspect: biological process
Evidence codes: IBA biological aspect of ancestor; IEA electronic annotation

Genes annotated directly (3):
- TRNT1 (tRNA nucleotidyl transferase 1): involved in, IBA; IEA
- TRMT10C (tRNA methyltransferase 10C, mitochondrial RNase P subunit): involved in, IEA
- HSD17B10 (hydroxysteroid 17-beta dehydrogenase 10): involved in, IEA

GO term: tRNA 3'-terminal CCA addition
Post-transcriptional addition of the terminal 3' CCA sequence to a tRNA which does not encode this sequence within the primary transcript. CCA addition proceeds by the sequential addition of CTP, CTP, and then ATP to the 3' end of the tRNA, yielding a diphosphate with each nucleotide addition.
Identifier: GO:0001680
Parent terms: is a tRNA 3'-end processing
